Disease: lysosomal storage disease
Species: Saccharomyces cerevisiae S288C
Database: Alliance of Genome Resources disease annotations
Description: An inherited metabolic disorder that involve an abnormal accumulation of substances inside the lysosome resulting from defects in lysosomal function.
Identifier: DOID:3211
Synonyms: disorder of lysosomal enzyme; inborn lysosomal enzyme disorder; lysosomal enzyme disorder; lysosomal enzyme disorders; lysosomal storage diseases; lysosomal storage metabolism disorder
Parent terms: is a inherited metabolic disorder
Child terms with annotated genes: galactosialidosis (2); cystinosis (2); mucopolysaccharidosis (2); Lysosomal Storage Diseases, Nervous System (12); lipid storage disease (112)
Evidence codes: IEA electronic annotation

Associated genes (10):
- ATG42 (carboxypeptidase C): implicated via orthology, IEA based on CTSA (Hsa)
- FEN2 (Fen2p): implicated via orthology, IEA based on Slc17a5 (Mmu)
- PRC1 (carboxypeptidase C PRC1): implicated via orthology, IEA based on CTSA (Hsa)
- RTC2 (cationic amino acid transporter): implicated via orthology, IEA based on laat-1 (Cel)
- RTG3 (Rtg3p): implicated via orthology, IEA based on Mitf (Dme)
- SEO1 (putative permease SEO1): implicated via orthology, IEA based on Slc17a5 (Mmu)
- TNA1 (Tna1p): implicated via orthology, IEA based on Slc17a5 (Mmu)
- VHT1 (Vht1p): implicated via orthology, IEA based on Slc17a5 (Mmu)
- YPQ1 (cationic amino acid transporter): implicated via orthology, IEA based on laat-1 (Cel)
- YPQ2 (Ypq2p): implicated via orthology, IEA based on laat-1 (Cel)

Further genes annotated to more specific terms (116):
ACC1, ACT1, ADO1, AIM14, ALD2, ALD3, ALD4, ALD5, ALD6, ALT1, ALT2, ALY1, ALY2, ARG3, ARV1, ATG12, ATG5, ATG7, ATP1, BPT1, CAB4, CAK1, CDC19, CDC42, CLD1,
CPA2, CSR2, CTA1, CTS2, CTT1, DAP1, DGA1, ECM18, ECM21, ECM38, EMI2, ERS1, FAA1, FAA4, FAT1, FIS1, FRE5, FRE8, FZO1, GEF1, GLK1, GLR1, HFA1, HFD1, HMG1,
HMG2, HMS1, HOG1, HST1, HST2, HXK1, HXK2, ICT1, IZH1, IZH3, KAR2, LAG1, LDB19, MET12, MET13, MGM1, MHT1, MYO2, MYO4, NCR1, NPC2, NSG1, NSG2, OLE1, OPI3,
PEP4, PHO8, PKC1, POX1, PPN1, PYK2, RAD6, RIM8, ROD1, ROG3, RPN8, SAM50, SCH9, SCS3, SDO1, SIR2, SOD1, SOD2, STE23, STE24, STE6, TEP1, TGL1, TRE1, TRX1,
TRX2, TRX3, TYE7, UBR1, UBR2, VPS30, VPS33, YCF1, YCR023C, YDC1, YFT2, YHC3, YOL075C, YPC1, YPK9, ZWF1
